# GO0006541 glutamine metabolic process

Organism: Mus musculus
Source: miEAA, miRWalk GO mature

microRNAs (10):
mmu-miR-149-5p, mmu-miR-132-3p, mmu-miR-362-5p, mmu-miR-136-5p, mmu-miR-223-3p, mmu-miR-7b-5p, mmu-miR-324-3p, mmu-miR-30e-5p, mmu-mir-132, mmu-miR-181a-5p
